Organism: Homo sapiens
Source: ChEA3 tissue library, heart
Content: genes co-expressed with the factor in samples of this tissue

Co-expressed genes (300):
VRTN, DISP3, NCAN, NKX1-2, KCNK5, FOXA3, L1TD1, CRIPTO, DRAXIN, SALL4, RAB39A, LIN28A, FZD7, FGFR4, SYN3, GABRQ, KLHDC7A, USP44, FOXH1, CNTNAP2, PTPRZ1, LHFPL4, AP1M2, TMEM132D, RP11-40A7.2,
TERT, GLDC, RP11-369G6.2, RCC2, CRABP1, EIF4E1B, CHEK2, ORC1, SYT6, FOXI3, EPHA1, KDF1, CENPH, KRTCAP3, RPLP0, EPHX3, CECR2, ZFP42, ADGRG5, CELSR3, PSKH2, SINHCAF, FAM220CP, PROKR1, ZNF589,
CRYGEP, GABRA5, NUDT10, TMEM125, NELL2, TEX19, CARMIL3, GUCA1A, RIT2, DAZL, CARMIL2, KCNG3, CD24, CALB1, SEPHS1, RP11-759L5.2, KIF5C, GPRIN2, AUNIP, SELENOV, CBLC, SYNDIG1L, FGF4, NKAIN1, GNG4,
PDZD4, HMGB3, ZIC2, DNMT3B, LOC102724560, TGIF1, MAD2L2, RPSAP28, PPAT, NMU, DPPA2, RP11-640N20.6, LARGE2, SULT4A1, FGF19, HAS2, TOP1MT, NUTM1, RP5-1155K23.4, VASH2, ETV4, RP11-538P18.1, PMAIP1, ZDHHC22, KCNQ2,
RPSAP11, TSGA10IP, RP11-166J22.1, ZNF649, SALL2, KIF5A, EEF1A1P17, HTR3A, PHF21B, SOX2, RP11-214N15.5, CYP2S1, PHC1, RP11-388B24.4, SALL3, EOMES, CYP26A1, RPL10L, TAF4B, RP11-307I14.2, CAMKV, SLC5A6, RPS23P7, TMEFF1, IGFBPL1,
DSCC1, MSH6, CPLX2, FLVCR1, NPM1, RP11-389O22.4, PLAAT5, WDHD1, POU5F1, MAP3K9, CDK5R1, PPM1H, PLP1, CPNE9, FRAT2, FA2H, RP11-543B16.2, CDCA5, LGR5, P2RX2, GPC2, MAGEA4, TTLL6, FAM120A2P, PCSK9,
RP11-204K16.1, LEFTY1, CRYGD, CRYBG2, RP11-240B13.2, RP11-229A12.2, ADGRV1, LPAR2, RP3-406A7.1, MATK, CTB-85P21.1, SLC7A3, RPL4P3, C13orf42, MSANTD3-TMEFF1, CRIPTO3, HNRNPA1, KRT8P5, PIPOX, KIF21B, IMPDH2, CKMT1A, ECEL1, RP6-24A23.6, HHIPL2,
NUP205, ZSCAN10, CLDN6, PIM2, RP11-126D17.1, NANOGP8, FBL, RNASEH2A, RHOV, HHLA1, CORO2A, UTP18, SEMA6A, GDPD2, INAVA, CFAP95, RPS15AP25, TMPRSS2, MAP7, CAD, ST8SIA3, NLN, CLN8, RP5-862P8.2, AC104076.2,
RP11-347C18.1, RCOR2, RP11-343B5.1, ZIC5, POTEKP, PAK1, DNA2, CTD-2061E19.1, HAUS1, TIGD4, HTR2C, NPM3, HES3, MREG, PFAS, RP11-104D3.2, RP11-28P17.3, ARHGEF16, HSP90AB1, GAD1, RP11-44N17.1, RAD54L, TESMIN, EEF1A1P15, RPS18,
CNMD, ZAP70, GRIK3, ESRP2, ALPG, GALNT12, NCAPG2, SNRPA, AC068137.13, FCHO1, RP11-147K6.2, UBBP1, PIF1, ZNF581, NLRP7, RAB19, P3H2, GPR143, KDM2B, GAPDHP29, RPL7AP38, ECEL1P1, PRSS8, RP11-440K22.1, HTR1D,
ACTL6B, SEMA3E, ZNF398, AC114755.4, TRIM71, EEF1A1P27, PRKCG, AC108039.1, PNPLA5, FANCD2, TUBB8B, UTF1, SIRT1, SLC35F3, C19orf84, CTC-458A3.1, DEPDC1B, PSRC1, PREX1, NLE1, RP3-486I3.4, UNG, MTF2, LONRF1, LSR,
HMGA1P6, MTA3, RPS4XP21, RPS6KA1, EEF1A1, RP11-746P2.3, FOXB1, ESRP1, AC006445.6, CHGA, CKMT1B, MFSD6L, RP11-313E4.1, TERF1, DENND1C, FBN3, RRP9, NDC1, WNK3, CENPV, RP11-296A18.5, RMI2, NANOGP2, PIMREG, CLDN3

Transcription factor: ZIC3 (Zic family zinc finger 3)
